RNA-DNA hybrid ribonuclease activity
Schizosaccharomyces pombe, Gene Ontology annotations

Catalysis of the endonucleolytic cleavage of RNA in RNA-DNA hybrids to 5'-phosphomonoesters.

Identifier: GO:0004523
Synonyms: calf thymus ribonuclease H activity; ribonuclease H activity; RNase H activity
Parent terms: is a RNA endonuclease activity producing 5'-phosphomonoesters, hydrolytic mechanism
Aspect: molecular function
Evidence codes: IBA biological aspect of ancestor; IDA direct assay; IEA electronic annotation; IMP mutant phenotype; ISO sequence orthology

Genes annotated directly (4):
- rnh1 (ribonuclease H Rnh1): enables, IMP PMID:29622660; IEA; IBA
- rnh201 (ribonuclease H2 complex subunit Rnh201): enables, IDA PMID:25106870; IMP PMID:29622660; IEA; IBA
- rnh202 (ribonuclease H2 complex subunit): contributes to, ISO
- rnh203 (ribonuclease H2 complex subunit): contributes to, ISO

Shown not to apply (1):
- exo2 (exonuclease II Exo2): enables, IDA PMID:8188690
